ZNF417
Homo sapiens, miEAA, NPInter mature

microRNAs (18):
hsa-miR-130a-3p, hsa-miR-185-3p, hsa-miR-18a-3p, hsa-miR-18b-3p, hsa-miR-23a-3p, hsa-miR-23b-3p, hsa-miR-302b-3p, hsa-miR-3200-3p, hsa-miR-4263, hsa-miR-4329, hsa-miR-513c-5p, hsa-miR-514b-3p, hsa-miR-519a-3p, hsa-miR-519b-3p, hsa-miR-519c-3p, hsa-miR-519e-3p, hsa-miR-552-3p, hsa-miR-943
